Organism: Mus musculus (genes given as human orthologs)
Source: Harmonizome dataset Allen Brain Atlas Adult Mouse Brain Tissue Gene Expression Profiles
Set type: tissue
Association: gene-tissue associations by differential expression of gene across tissues
Measurement: gene expression by in situ hybridization

High expression (839):
DDX59, PDE12, TSPAN13, DYRK1B, LAMC3, LBX1, MEIOB, ZMYM2, CRAMP1, MITF, LBH, RRM2, RAB7A, CTDNEP1, PSME3, RSPO3, OR14J1, KMT5A, PXYLP1, CTNNBIP1, GFRA1, XPO6, SNRNP48, WAC, INSYN1,
FAM163B, CLEC18B, VAV2, SCUBE1, USP18, VWA3B, NEK7, PLEKHG5, RAP1B, MPHOSPH10, ZSWIM8, GREM1, CNNM2, FAM216A, NWD2, HENMT1, GDAP1L1, CLVS2, SULF1, FRY, C6orf62, BAZ1B, TMEM222, IRX1, SEPTIN3,
GPR139, RTL6, PRKAR2A, SLC2A13, ZNF146, LAMA5, FBXO21, TPST1, WDR91, PDZD8, FAM32A, HAO2, PRKCQ, SAR1A, NCK2, SCRN1, IQUB, UBXN1, FAM50A, TAC3, AP3B2, WFIKKN2, SDAD1, MTA2, AP3B1,
SLC25A23, TNR, DPP7, PLCD3, UTP18, HJV, INTS3, PCGF5, GPRIN2, CHRNA10, MINAR1, CCT2, MAP3K6, KIF9, LUC7L2, CBLN2, PRORP, NTNG2, AMER3, VSTM2B, VRK1, NECAB2, LOC100506944, GSTM2, KLRB1,
CHST2, ABHD13, TRIM36, NSMCE4A, PTPDC1, FZD7, TASOR, SLC7A11, RELCH, CLTRN, LTAP1, TMEM89, RPS17, SYTL1, SERPINF2, PNP, SCUBE3, SLC13A4, NXT1, PSMA1, EIF3L, PJVK, MBD2, MVB12B, NCBP2,
CSRP2, PLK5, PCMTD2, ZKSCAN5, PDX1, ID1, CABLES1, CD63, WDR38, WDR43, SLC25A51, ANO1, RBM12B, LZTR1, VHL, DENND2B, UBP1, MCUB, CDK14, TNFRSF25, PUS10, RTF1, LRRTM4, GPR151, CLDN4,
SH3GL1, MED13, FLCN, NAPA, CBFA2T3, ZMYM4, CFAP157, MMUT, LIN7C, QTGAL, GFOD1, RAB21, CNST, CPOX, FUT7, MDFI, RCC2, GRIK4, MORN2, RYBP, LOC100129520, LOC102288414, RYR2, EFHC1, KLHL2,
RING1, FER, SSNA1, LRATD2, EHD3, CACNB3, MRPS15, RAP1GAP, ZNF18, ZFAND6, ITGB2, SRSF3, KLF13, DSP, OBSCN, SMARCC2, TRMU, DCAKD, MARK2, FAM161A, ORAI2, TRIM32, TMPRSS15, DNAAF3, CNMD,
CTSC, DNAI4, PUDP, AGL, WFDC1, GANAB, ARPC2, CAPSL, ZBTB16, TDO2, PPIL6, FHAD1, NECTIN2, MMP8, KRI1, CFAP36, SLC35G1, EPHA7, ITCH, MAPK1, CDC23, WDFY1, RPL13, ACKR2, CEP112,
SPNS2, GRIP2, CHD3, SLC39A6, PRRC2B, LRRC46, CAPG, CDHR4, VPS35, TBC1D9, CYS1, SND1, CHRNB3, SLC39A12, LOC100652824, CACFD1, HOATZ, RSPH3, XKR9, KISS1R, ARRB2, MED16, KLK14, C5, LYPD5,
GDPD5, SEMA3D, LRP8, NTF3, SPAG7, NPTX2, RNASET2, MRPL50, AK5, FADS2, USP19, MYEF2, ZIC5, POU4F1, CFAP70, CCDC187, LPCAT1, PNPLA1, YTHDC1, CHST7, SEMA5A, ZNF579, TMEM38A, GIGYF2, DEF8,
UAP1L1, RAD23B, AMIGO2, LVRN, DUS3L, KLHL22, TTC16, SPAM1, HAUS5, TUBGCP5, AASS, SMAD4, DGAT2, ZSCAN26, PCNX4, IFT46, CXXC1, FOXK1, CFAP141, PARP4, STXBP3, C3orf70, EMG1, VPS13C, RPS10,
CHRNA3, TFRC, MFN2, ATF7IP2, MYO7A, ROBO1, TGFB2, OPRM1, TCP11L2, SPX, PLCH2, CCND3, XPR1, INMT, COL5A3, PCGF6, LYST, PABPC1, PTPN14, HFE, LCT, HNRNPAB, PABIR1, TMEM176B, RFX3,
HEPHL1, CHST10, TMEM131L, ARHGAP39, ELFN1, CYP7B1, MNMIP1, LY6G6C, MICOS13, GALNT7, RIBC2, TRAPPC14, SNRPD1, ECI1, HDAC1, MSS51, DNALI1, CECR2, SLC26A1, AIFM3, STXBP4, TUBGCP2, RBM15, ITGA9, MMP28,
PIGB, ZNF778, PHF2, FAM133B, PDLIM4, EZH1, INSRR, DNAH2, CARMIL1, ISG20, TRPM3, DNAH12, MYRFL, DDX18, KIF11, ABCA12, NPM3, BTNL2, SYT6, ABHD17C, ARID4B, ANAPC16, BTBD3, SPAG16, CLPS,
QRICH2, ACOX1, STON1, LRP6, SMURF2, ERMAP, HMCES, RAMP2, UGT3A1, B3GNT4, FREM1, CFAP161, CPSF6, BLTP2, TEKT1, NDC1, TBX22, LHFPL2, KLHL34, IQGAP2, CNOT6L, PIK3C3, CACNA1E, PCP4, ARL1,
TDRD1, DYNLRB2, TMEM150C, NRN1, RGN, SPEN, AQP3, MAN2B2, RPL27A, SOAT1, LRRC3B, ITGA7, RCN3, MTMR1, MSX1, ZNF644, CHRNA4, MUSK, KMT2C, DIDO1, C4orf36, GAL3ST2, TMEM108, YTHDF1, NT5E,
PRRG4, SEC24D, AOPEP, C1QL2, MYO3B, PHF5A, CD9, NPR1, JRKL, CTNNB1, PCDH10, GRK1, UTP4, KRT71, PEA15, EXOC4, TAOK2, ELOVL7, CADM2, AGO2, KCTD19, C1GALT1C1, GDF2, MXRA8, EFHC2,
CA9, TNIK, GPR4, OXGR1, MAP10, PRSS36, TM4SF20, METTL27, RNF215, MCM3, TOP1, BMF, COL4A5, LGALS3BP, TSC2, EEF1A1, PDIA6, MED29, SYN3, TM2D2, ZSWIM4, ZNF608, ZNF585A, AEBP1, ZNF787,
RRM2B, DRC11, PROX1, CCR10, OTX2, TMEFF2, NR2C2, IRX2, SPAG8, PPDPF, TARDBP, KPNB1, SSB, PLOD2, TCTN2, IL1RAP, AHCYL2, CLDN2, SORBS3, SH3BP4, MED25, TNFAIP2, NUP153, KRT40, HNRNPL,
ARHGAP30, RBM10, SHISAL1, SRSF9, MEIOC, CACTIN, EHMT1, TPT1, CCL25, STX3, ROBO3, ALOXE3, EP300, H2BC4, TSPAN33, EHD1, SLC26A11, PCOLCE, ZDHHC18, UBE2L3, TMEM74, HNRNPF, FAM3B, NNAT, B3GNT2,
GATA1, MVP, CD109, EXOC3L2, KMT5B, TTC29, NECAB3, CRLF1, ZNF512B, PRR9, SRSF10, MESP1, TAFA4, DAPK1, RNF114, CCDC60, CDH9, MME, OSBPL2, SNTB1, PRKAA2, DLEC1, DNAH9, PPP1R13B, NID1,
MFAP3, TTLL8, RASL10A, HOMER2, IDH2, ZNF277, UGGT2, GPR179, NCKAP1, SERPINH1, ASB14, RNF220, SBF1, DDX55, COL8A1, SH2D1A, SMIM5, HYOU1, HNRNPH3, XPO1, BMPR1A, KIF1C, CIDEA, OFD1, CLEC14A,
CLPSL2, METTL2A, MLF1, DDN, ENDOG, TNFSF8, GRK5, VPS9D1, ADIPOR1, EPS8L2, PITPNM2, VPS13B, TOM1, TTC36, HM13, TAFA2, OSM, FAM167A, RSPO4, OTOP3, TRPV4, C2CD5, ENKUR, B3GAT1, CCDC18,
ZPBP, PARVB, H1-2, CTNS, MMP10, LRRD1, PIK3C2G, GSTK1, TESC, SPA17, PPP1R1B, AGXT2, CCDC97, PURG, RPL22, CCDC17, MTR, MAP3K8, NOL4L, MAOA, MMP14, ATF5, UBALD2, GKN2, NME7,
PIP5K1A, KCTD8, MORN1, GNL2, LRRC43, MTFR1L, CDC42EP4, CKMT2, AQP1, ST6GALNAC2, SMPDL3A, PMM2, BAG4, NDST1, SNTG1, KDM6A, ALDH6A1, PHF8, ACE, SLC38A11, PRDM4, MOSMO, HAUS1, CFAP65, RASAL2,
FAU, NOP58, SKIC8, FAM234A, TMEM72, SYNJ2BP, TLCD2, TIAM1, RIN3, SLC25A41, SSBP1, LATS2, MTHFD1, CDK5RAP3, SLC35E2B, LIAT1, UBXN10, CHTF8, RPP25L, RARRES2, ECRG4, PRPS2, ADAMTSL1, KCNH6, TRIM11,
RPS3, RIC1, LYRM4, PHF13, MSI1, SMOC2, KCTD20, CPT1A, ARPC5, GTPBP10, HIPK1, MYOC, MTDH, RHOT1, ABCA4, HBP1, MMD2, APIP, NOS2, DNAJC3, STEAP1, DNAH6, CPXM1, DALRD3, CCNK,
CLCN3, HSPA2, GPR160, TTR, C2CD4C, SLC38A5, AKNA, SREK1, GK, ATP11A, NID2, PIWIL4, NDUFB7, PTER, TTC38, WDR86, EML5, CNPY1, LYZ, CNNM1, AKAP8L, GLI2, SLC5A6, CCDC169-SOHLH2, QRICH1,
AURKAIP1, AMT, REV1, CFAP126, CPD, CLEC4A, TSKU, EFS, ARMCX2, TNFAIP8, RNF122, LOC102723903, KRTCAP3, OR10Q1, CFAP44, ATG9B, RANBP10, ENOX1, HDGFL2, DUSP4, SLC12A2, RGCC, ITPRIPL2, DNMT3L, WBP1,
CLP1, LCN9, PIP5K1B, GNS, COL8A2, PDZD11, CHMP3, JMJD1C, RGMA, SETX, GRK4, TPRKB, TTC5, RPL11, AK7, VANGL1, GTPBP1, CHCHD4, KCTD14, PCK1, HSPB6, CYC1, EEF2KMT, SLC23A3, SAXO5,
CROCC, SYF2, CORO2B, PRRC2C, RSPO1, FAM181B, EPHX2, AGO3, ZIC1, FERMT2, CXCL12, TSGA10, ATG13, CDPF1, GABBR1, IL40, P4HB, MOSPD2, PPP1CB, RPS15, TTC21A, B4GALT3, GBP2, ADAMTS3, DYNC2LI1,
DHX32, SIPA1L3, PMVK, MUS81, EPHA1, SLC27A3, DBI, IZUMO3, BICRA, HPSE2, CCDC38, SUCLG2, ATAD5, DENND6A, ATR, DHRS9, CHP2, HECTD4, SYT15, CFAP69, SRPX2, WWC1, VPS35L, TMTC1, NPRL3,
DNASE1L2, CDC27, CDH26, FPR2, DHX35, SH3BGRL2, LZTS1, SUZ12, STUM, ZCRB1, KMT2E, RB1CC1, POSTN, ADGRG7

Low expression (742):
KAT2B, LEPROT, SINHCAF, ERBB2, DPAGT1, GJD2, TOR4A, ALG14, DUOXA1, BDKRB2, CCKAR, LINS1, TESMIN, RPS13, TRAPPC2L, SKA2, ADGRL2, CHEK1, GDF7, RCAN1, OXT, SCN11A, GABRP, TMEM100, RHCG,
FGR, MCM5, NPFFR2, CLEC1B, SLC31A2, SERPINE1, PDE4A, ADCY3, CYP7A1, DLX1, FIMP1, DLX2, SPON2, WDR18, DLX5, NR4A1, GALNT12, RPS6KA6, SFRP1, NSUN5, PAX3, ACBD6, MDFIC, CHRNB1, PEX5,
PCDHB4, SPATA19, KLK12, DOK5, CTF1, PRSS12, TNNI3K, CRYBB1, RNF138, AGTR1, FBLN2, SBSN, TNNI3, APLF, TMEM11, VIL1, SARS2, ETV6, CMC1, TUT1, GTF2H4, CYFIP2, CCN2, AMELY, TAF1D,
ADAM33, CAVIN2, BBLN, DIO3, MSRB2, HAS2, TXK, ADCY7, FOXB1, SLC16A14, NRAP, MTF1, RARA, DCAF17, NHERF4, NEUROD4, CXCL16, PXN, BAIAP2L2, ARHGEF12, SLC4A10, FSTL3, UBD, LRIT2, PCDHB12,
STC1, VPS37A, LGALS4, B4GALT6, RAX, DET1, TNFSF15, SGCD, GADD45B, TIMD4, MYBPC3, TNFRSF12A, GREM2, FSCN2, SLC35F5, GUCY2F, WDR11, COL4A2, RBMX2, TBATA, TMC1, ZNRF2, PFKFB2, MAT1A, PAX8,
ATP12A, FGF9, ETV3, CRHR1, CBY3, SLC32A1, RAB7B, INTS9, HSF2BP, P2RY2, MYH11, FGF20, LOC100505478, LHX4, ZSCAN20, MPZ, GPR174, TYMS, PCDHB14, HSD17B2, PRDX2, GBA1, MARVELD2, FBF1, ZNHIT1,
PSMA8, HARS1, NNMT, KCNMB3, GARIN2, LIPM, AKAP3, RABEP2, KRT7, NSL1, EVA1A, CHMP1A, KLK3, FEZ2, COX6B1, UNCX, LAIR1, UGT1A4, SDR16C5, SH3BP5L, PITX3, DTYMK, NAA10, SIGLEC10, ASGR1,
TEX10, UBE2F, SYN1, LYZL1, CYP4F8, PPP2CA, CYB561A3, GPANK1, PDGFA, LSM4, MTBP, DEPP1, HNF1B, SPOCK1, DCTD, ADAM7, DSG1, DIABLO, PCSK1, CARD11, OSBPL6, HDLBP, PPP1R7, GTF2H2, SLC10A6,
SLC26A8, WNT5B, RELB, CCR9, RP9, ADSS2, FGL2, MUC6, RXFP1, SEMA4F, PRKD3, NQO2, MS4A6A, GAL3ST4, LGALS2, SNAPC5, GOLT1A, ZP2, PRPF3, ZNF420, GNE, ACKR3, IL38, ADH7, FGFRL1,
KASH5, PKP1, PDLIM1, GPR87, EMD, PRSS56, KNL1, ABHD11, GNAT1, L2HGDH, DUSP23, PCMTD1, P2RX3, PXK, CLIC5, LRRC49, AKAP1, FAM241B, C2orf80, TMEM150B, SAPCD2, SERPINI1, SSTR5, RIPPLY3, LRP2BP,
BCL2L12, SPINT1, MANEA, ENTPD6, TOP2A, CRLS1, MYBBP1A, PIPOX, HLCS, ACP7, GPAA1, ADM, RUSC1, GAS1, ACADVL, PPIP5K2, NFS1, MAPK14, MCRIP2, IL20RB, LSM2, LRRC26, TMEM143, SLC11A2, CIDEC,
OR51F2, RUNX1, GALNT5, PCP2, OTOA, ZMAT5, MRPS12, TM2D1, MTRES1, METRNL, VWA2, TMEM97, HESX1, ADAMTSL5, TIMM17A, EPS8L3, TUT7, APOA5, NPHP1, DNAJB12, EPB41L5, HTRA1, ADAM19, SAA1, ELAC2,
IGF1, DDX27, MDGA2, E2F4, ADAM9, ADA, HTR1B, LPAR2, S100A9, TMEM125, BRAT1, FBXL8, SBNO1, TMEM101, WASHC1, STUB1, GRIPAP1, ZBTB48, TRH, G3BP1, CNR2, ARHGDIG, GNAZ, CCDC70, RIOK3,
HEMK2, SIRT5, PRPH, SART3, PLB1, FAM149B1, VPS18, MSH4, SCN4A, PHOX2B, SLC2A3, S100G, FNDC3A, SEMA3A, ST8SIA5, CLTA, FGF12, IRF6, TSGA10IP, OAZ3, AKR1B10, MTHFD2, TAF4B, CAMKMT, EEFSEC,
DPF2, STIM1, IL33R, GALNT11, SPEM1, OR8H1, SLX4, AHRR, SPDL1, MTERF2, ERICH6, PPM1M, THOC3, ABCB11, RAC2, BATF3, KLHL18, PHTF1, RBCK1, UGP2, PROC, GNB5, IGF2BP1, CASK, MYPN,
STIL, CHRM4, CMTM4, ZNF654, TEX28, TMEM50B, KCNK18, DMAC2, EVA1C, SLCO4A1, CEACAM1, FDX1, KCNV2, OR52D1, ADISSP, MRPS18B, FCRL1, POLR2K, OMG, STAC2, ZNF516, PIK3R5, PAM16, RCC1L, RBSN,
ACKR1, BAG2, CHST4, ANKS6, DEXI, PLD4, HPGDS, LMOD2, GHRL, BUD23, ARSA, MSLN, LSM12, RUNX3, SUMO3, RAB9A, CALCRL, SIX1, CST11, C19orf81, FBXO46, PARP16, IL9R, LMO2, CD1D,
PTCD2, VPS72, ABHD16A, AP4B1, GUK1, CTH, ANKRD16, CDH16, MELK, ADAMTS2, ADGRG6, AURKC, CPB2, TLX1, SLC45A3, MYO5A, VKORC1L1, TMEM14A, NBR1, NUP35, SLC16A4, MBNL3, TRPM2, SLC19A2, ANKRD49,
CAPZA3, SPATA21, DNAJC21, USP25, PDE6D, ATP5MF, SLC6A3, NTM, HCAR2, SIRT3, GRPR, BBS10, PDCL, GGT1, MFSD6L, UGT2B10, SSTR3, APOA4, PLLP, FGF21, TRNAU1AP, SLC35F2, APBB3, BHMT2, MYB,
PGLYRP2, SPIRE1, CASP9, FOXD3, KIAA1328, GMFB, ADRB2, SCYL1, CPLX4, MFSD2B, TBXAS1, TMEM128, OR6F1, VPS41, CDKN2B, HGF, MRPL45, SZT2, SLC38A7, TFCP2L1, LOX, FKBP6, PGR, SMARCC1, RRP36,
SERPINA9, COQ5, GOT1, RGS7, OR11A1, RWDD2B, SPACA4, OXTR, COL6A1, RARRES1, FBXL7, BMPER, SMPDL3B, PTPRT, DYNC1I1, FBRS, NEK2, BUB1, COMMD8, RNF208, ZMYND15, MNX1, BNIP3, GSTA3, CALN1,
LDOC1, THTPA, GFI1B, KCNC4, PTGIR, MOAP1, KATNBL1, ALDH1L2, PLK1, AQP8, BID, SLC17A5, STN1, HOXC11, BCDIN3D, FBN2, GRIN1, NT5C1B, HIRIP3, GLIS2, TRIB2, YARS1, PNCK, CACNA2D3, TFAP2A,
EFNB1, EFNA3, SYTL5, SDF2, EEA1, OR51D1, TRIQK, ZNF202, MYBPC1, MATN3, ISL1, LIG1, PDCD11, HACD2, BACC1, AKTIP, SAP18, SDK1, XIRP1, HOXC6, CMKLR1, AUNIP, CASP4, FILIP1L, SATB1,
ACSBG1, NAE1, CLIP4, C3orf62, F2, BTF3L4, PLAAT5, SLC35H1, RAB30, ITIH1, TMEM39B, PRMT3, NUDT21, WDR70, GFRA4, ENAM, SYCN, YARS2, UPK1A, CCN3, RBL1, TFEC, CDC6, TRIM25, CA1,
AKR1C3, SH3BP1, EFNA5, BNIPL, PROSER1, SESN3, MFNG, AKAP8, OR51B6, GJD4, MYH14, ARFGEF1, INSYN2A, WDR31, YBX2, ADAM20, PRELID3A, PAPOLA, FAF1, TNFAIP3, DMTN, AR, KANSL2, GUCY2C, MMP11,
SLA, TMC2, APC, CAMSAP3, NTF4, RIOK1, LCMT1, RALBP1, FOXA2, CAPN9, NEGR1, RPS6KA5, ICAM2, LAMB3, CWC25, FBXO28, IRGC, PLA2G4A, HIP1, SI, F7, SPATA9, TRA2A, USP10, AKAP6,
SLC35B2, DPYSL4, CLDN9, IDH3A, AQP5, N4BP2L1, PROCR, ITFG1, GDPD3, MGP, TTLL1, PPP1R35, ZNF217, MRGPRX2, PEMT, CYTL1, ARL5C, MTF2, GHRHR, DVL2, PLXDC1, DLX3, DOK4, KLK9, SDR39U1,
SHROOM2, COPS8, C1orf116, SPINK5, IGF2BP3, MANBAL, TSSC4, RXFP4, SRGAP2, RGS14, LMBR1L, MGARP, TMIGD1, MAPK6, UBL3, NMRK1, IFNAR1, SLITRK1, ZNF250, CDX2, P2RY12, USP43, ITPRIP, HYCC2, IL17D,
MPO, CYBC1, CLPTM1L, DUS1L, TAOK3, B3GNT8, MCEMP1, OCM, GABRA3, IKBKB, STX7, RUSC2, TLE6, GCH1, EXOSC5, ZCCHC8, ACKR4, NDUFA6, GAB2, ANGPTL1, LAMA3, SMARCA2, PRPF8, TFPT, SAMD15,
PCDHAC2, RPH3A, CCL19, STBD1, ADGRF2P, DIO2, RWDD4, LEFTY1, SCAMP3, MAGEH1, FBXO2, ECE1, IGF2BP2, ALDH3A1, FLI1, FHL5, CEP68

Gene set: lateral part of the lateral habenular nucleus
